positive regulation of ubiquinone biosynthetic process
Bos taurus, Gene Ontology annotations

Any process that activates or increases the frequency, rate or extent of ubiquinone biosynthetic process.

Identifier: GO:1904775
Synonyms: positive regulation of coenzyme Q biosynthesis; positive regulation of coenzyme Q biosynthetic process; positive regulation of ubiquinone anabolism; positive regulation of ubiquinone biosynthesis; positive regulation of ubiquinone formation; positive regulation of ubiquinone synthesis
Parent terms: is a positive regulation of biosynthetic process; is a regulation of ubiquinone biosynthetic process; is a positive regulation of small molecule metabolic process
Regulates: positively regulates ubiquinone biosynthetic process
Aspect: biological process
Evidence codes: IEA electronic annotation

Genes annotated directly (1):
- PPTC7 (protein phosphatase targeting COQ7): involved in, IEA
